ERF (ETS2 repressor factor)
Homo sapiens, ChEA3 tissue library, fibroblast

Content: genes co-expressed with the factor in samples of this tissue

Co-expressed genes (300):
SCAF1 ARHGDIA MAP7D1 CIC KLF16 CEP170B PPP6R1 PRKACA ZNF865 NELFB FBRS U2AF2 GNB2 FSCN1 RAB35 AP2A1 CARM1 ATN1 PRKCSH SYDE1 MLLT1 INTS1 RPS6KA4 GNAI2 MINK1
NCOR2 PTMS BCL9L MAPKAPK2 ATXN7L3 BCAR1 TGFB1 PIEZO1 NACC1 MYO9B RAVER1 FURIN PPP1R18 GNA11 PRR12 WIZ LRFN4 PPP1R9B BAG6 LASP1 CIZ1 NIBAN2 SLC2A4RG SCRIB TRAF7
REXO1 GRK2 SKI TSC22D4 USF2 ANAPC2 TMEM250 FZR1 RAB5C DGKZ UBTF ZDHHC8 FKBP10 MGRN1 ACTN4 GSK3A LMF2 INPPL1 DAPK3 CDC42BPB ZNF598 CLSTN1 PRRC2A PPP1R12C FLNA
CSNK1G2 DVL1 CENPB UPF1 INF2 CDC42EP1 SYMPK CAPN15 GNB1 TFE3 ATAD3A GIPC1 AKT1 RAB11FIP3 DLST SLC4A2 GANAB ANKRD52 HNRNPUL2-BSCL2 PACS1 ARHGAP23 PTPA EHBP1L1 SF3A2 ATXN2L
ZMIZ2 PPDPF BTBD2 RAI1 FLII ZC3H7B PCNX3 RABL6 TTYH3 TMEM259 MGAT4B SBNO2 WDTC1 TNRC18 CLPTM1 SENP3 AP2A2 CTDNEP1 EIF4G1 ABL1 SELENON SRC PHRF1 MOGS IRAK1
HGS PLCB3 TAOK2 MTA1 RRBP1 SF1 SORBS3 MMP14 VAV2 CLIP2 RAB11FIP5 EMILIN1 LZTS2 TBC1D9B PLXNB2 ARHGEF1 RPTOR SH3BP5L SCYL1 ERGIC1 LLGL1 DNM2 KIRREL1 HIRA MPRIP
CCAR2 STRN4 TLN1 PLEC ZBTB7B NUCB1 HNRNPUL1 NFE2L1 MED25 RAPGEF1 SLC38A10 VARS1 CLUH SZRD1 GRINA CNOT12 RAB1B SAMD4B NLGN2 ZDHHC5 MYO1C CHTF8 SART1 TELO2 KMT2B
PTBP1 ZNF777 ELK1 PLXNA1 APH1A TBC1D10B NDST1 UBALD1 HDGF TLE5 YKT6 CNOT3 LIMK1 HDAC7 AKT1S1 PLEKHM2 GALNT2 RASA3 CTSZ PSMD3 CAVIN1 EPN1 COL6A2 FLNC SPINDOC
EXOC7 LAMP1 SEC16A EML3 TMEM240 BAHCC1 MYH9 HOMER3 ZNF787 DBN1 STX5 RARA P4HB ZNF512B LRRC59 ARFGAP1 MAST2 ANXA6 TMEM184B DAB2IP UBE2Z KHSRP SLC39A7 SRRT USP5
GLYR1 RIC8A INO80E PNPLA6 SCARF2 MICALL1 CTDSP1 SMTN PES1 DLG4 GAS2L1 PLXND1 DNAJB2 MAP2K2 ZYX GPC1 ZBTB12 GDI1 PIP5K1C PACSIN2 MEF2D YAP1 POFUT2 KIFC3 ZNF653
MRC2 DVL3 RIN3 ABCA2 TEKTIP1 TESK1 SDF4 VASN SUN2 FBXL19 NDOR1 PXN CASKIN2 SH3GL1 ACIN1 ZNF710 UBXN6 SLC16A3 ABR DRAP1 RANGAP1 POLR2A ZNF358 RIPOR1 CHPF2
FKBP8 MAZ MARK4 EHD1 SERPINH1 SNRNP70 KIF7 LEMD2 KLC2 DCAF15 UBA1 GNA12 ISY1-RAB43 PBX2 CACTIN RGP1 TNPO2 CRTC2 TBKBP1 RXRA COL6A1 CANT1 SRCAP CALM3 SND1
